# GGUUGGG

Organism: Homo sapiens
Source: miEAA, miRBase Seed family mature

microRNAs (1):
- hsa-miR-92a-1-5p
